GO term: sulfur amino acid metabolic process
Species: Saccharomyces cerevisiae S288C
Database: Gene Ontology annotations
Description: The chemical reactions and pathways involving amino acids containing sulfur.
Identifier: GO:0000096
Synonyms: sulfur amino acid metabolism; sulphur amino acid metabolic process; sulphur amino acid metabolism
Parent terms: is a sulfur compound metabolic process; is a carboxylic acid metabolic process
Child terms with annotated genes: sulfur amino acid biosynthetic process (35); sulfur amino acid catabolic process (4); L-methionine metabolic process (29); homocysteine metabolic process (20)
Aspect: biological process
Evidence codes: IEA electronic annotation; IMP mutant phenotype

Genes annotated directly (7):
- CYS4 (cystathionine beta-synthase CYS4): involved in, IEA
- MET14 (adenylyl-sulfate kinase): involved in, IMP PMID:1101032
- MET2 (homoserine O-acetyltransferase): involved in, IMP PMID:1101032
- MET3 (sulfate adenylyltransferase): involved in, IMP PMID:1101032
- MET4 (Met4p): involved in, IMP PMID:1549123
- MHT1 (S-adenosylmethionine-homocysteine S-methyltransferase MHT1): involved in, IMP PMID:11013242; IEA
- SAM4 (S-adenosylmethionine-homocysteine S-methyltransferase SAM4): involved in, IEA

Further genes annotated to more specific terms (37):
MET22, BAT2, STR2, UTR4, YHR112C, ARO9, SAM1, LAP3, MDE1, MET6, SPE4, MET10, MET17, SPE2, SAM2, YML082W, IRC7, MRI1, MET7, HOM2, CYS3, STR3, HOM3, MET16, MET13,
SAH1, MEU1, SPE3, MCY1, HSU1, ADI1, HOM6, ARO10, MET12, BAT1, MET5, ARO8
